# ITGA2

Organism: Homo sapiens
Source: miEAA, NPInter mature

microRNAs (44):
hsa-miR-101-3p, hsa-miR-1267, hsa-miR-1321, hsa-miR-138-2-3p, hsa-miR-139-3p, hsa-miR-181a-3p, hsa-miR-181b-5p, hsa-miR-181c-3p, hsa-miR-181d-5p, hsa-miR-202-3p, hsa-miR-2052, hsa-miR-21-3p, hsa-miR-24-2-5p, hsa-miR-27b-3p, hsa-miR-30a-3p, hsa-miR-30d-3p, hsa-miR-30e-3p, hsa-miR-337-3p, hsa-miR-367-3p, hsa-miR-4262, hsa-miR-4266, hsa-miR-4272, hsa-miR-4313, hsa-miR-4328, hsa-miR-491-3p,
hsa-miR-498-5p, hsa-miR-515-3p, hsa-miR-520d-3p, hsa-miR-524-3p, hsa-miR-543, hsa-miR-544a, hsa-miR-548u, hsa-miR-548v, hsa-miR-551b-3p, hsa-miR-573, hsa-miR-575, hsa-miR-582-3p, hsa-miR-586, hsa-miR-587, hsa-miR-590-3p, hsa-miR-592, hsa-miR-595, hsa-miR-630, hsa-miR-891b
